# histone H3S28 kinase activity (GO:0044022)

Organism: Mus musculus
Source: miEAA, GO Annotations indirect mature

microRNAs (5):
- mmu-miR-204-5p
- mmu-miR-760-5p
- mmu-miR-30e-5p
- mmu-miR-5101
- mmu-miR-3071-5p
